Set: Abnormal Maternal Behavior MP:0008779
Species: Mus musculus
Database: Enrichr library MGI Mammalian Phenotype Level 4 2024
Set type: genes associated with a phenotype
Resource: http://www.informatics.jax.org/

Genes (12):
Nos1 Grb7 Gnb1 Gng8 Aplnr Cux1 Prlr Dscam Per2 Kalrn Dock7 Plin2
